Organism: Homo sapiens
Source: DSigDB
Evidence: text mining of abstracts

Genes named with it (1):
- IFNG (interferon gamma): PMID 21695388, 20830490, 23749104, 23975736, 23496156

Compound: Micafungin sodium
